Organism: Homo sapiens
Source: Harmonizome dataset Pathway Commons Protein-Protein Interactions
Set type: interacting protein
Association: protein-protein associations from low-throughput or high-throughput protein-protein interaction data
Measurement: association by data aggregation

Genes (1298):
DDX6, RBM15, TP53BP2, PUF60, ANXA2, NELFB, CLK3, RIF1, SRP54, RPL23A, PSMA7, SCYL2, PDIA6, LRRC40, LASP1, VPS35, AP2A2, CAPG, ARPC4, EZR, CHD1L, NPM1, IQGAP1, XRCC5, AGFG1,
H2BC11, DDX19B, DDX17, RPS28, GTF3C5, VPS28, HNRNPA3, DDX42, COPB1, MRPL19, SACK1H, MSH6, HBG1, MARK2, ELP1, GOLGB1, RNF17, H1-5, XPO5, TBL1XR1, SLC25A1, PPP1R18, PPP1CA, TARS1, MAP4,
ZW10, GPN3, URI1, NACA, PIH1D1, EIF6, FTO, RBM39, STUB1, THOC2, MPP2, PCBP1, NUF2, RPL5, ZYX, RPS20, TXN, LYPLA2, ZNF282, CCDC85C, XPO1, DLG1, TPRN, DAB2, LARP1,
CORO1C, WDR36, EIF3C, HSPB1, SPTAN1, PSMD13, SRP14, LRPPRC, RPS24, RAD54L2, STMN1, SMC3, NSUN5, RPS18, RPL36, CCT2, QARS, RPL30, PSMA4, HDAC2, PPP5C, LRRC1, CNBP, SNRPF, PYCR1,
SF3A1, UBE2N, FAU, DHX15, ZBTB7C, HNRNPR, RPS25, DDX18, HELLS, RPL14, TP53, FKBP5, KIF21A, ANXA1, DYNC1LI1, STRAP, ACACA, FUBP1, MACROD1, VCP, RAE1, MAP3K3, MAP2K7, NTPCR, GALE,
ACP1, F7, FUBP3, SNRNP40, PRCC, ORC2, KIF4A, SUPT16H, PSMG2, NOP58, PPIL1, PDCD6IP, USP46, TYMS, RPLP0, STON2, PDCD5, MRPS31, FANCD2, POLR2G, YEATS4, BRD2, SMN2, VDAC2, MELK,
RPS6KB2, MCC, TIAL1, PPP2CA, GTPBP4, BMP2K, PSMB6, YWHAH, WDR82, CIRBP, CDC16, EIF3D, SLC2A1, MED12, DDX1, MDH2, RPL4, PABPC1, RPS15, MCM5, CLASP1, USP19, HNRNPM, HMGB2, KRT18,
CAPRIN1, VAPA, ACTR2, TNPO1, PSMB3, SDF2, RRBP1, SSB, EIF4A3, HNRNPAB, PRPF6, RCC2, KDM1A, DYNC1H1, EEF1E1, PSMD9, ITGA5, GNAS, PPP1R9A, SF1, MST1, FBL, PSMD3, G3BP1, SHROOM3,
SRP72, FASN, PARP1, PPP1R11, KIDINS220, HNRNPK, SMCHD1, TRUB1, TUBA1C, KPNA1, ATP5F1B, GEMIN6, RAB7A, FERMT1, SNRPA1, CACYBP, SIPA1, DNM1L, TGFBR2, ARHGEF2, PPP1R10, EPS8L2, MACF1, ATXN2L, AKR1C1,
HNRNPA1, KRT5, KANK2, ARFIP1, GPS2, CHUK, PSMA2, HIC2, S100A7, DDX3X, CHERP, STOM, SRM, TLN2, PIK3R2, RBM17, RTCB, MAGEE2, BID, SCAP, GPATCH8, RAC1, BRD4, ESYT1, RPL17,
RAB35, UBE2NL, PSMB1, UPF1, ANXA7, NUDT21, GIT1, ATP5ME, PSMA3, ANLN, NECAP2, RAN, RPS6, H2BC13, NDUFA2, ADNP, DDX24, OLA1, RPS27, EPS15, MSH2, EDC4, EIF4G1, CHMP2A, LONP1,
HNRNPU, EXOC2, CAD, RNF138, POLR2C, RPS11, PPP1R2, BUB1, ITPK1, MARS1, SNW1, HOXB9, SF3B1, NDUFS1, KHSRP, SEPTIN11, HBS1L, SSUH2, SNX2, ACTL6A, LDHB, ALDH18A1, NAA15, MCM2, PAFAH1B2,
FUS, CPSF3, MSI2, PKM, SYK, PPIH, SRSF3, TANC2, CAPZB, PES1, TFIP11, AK2, GNB1, KNL1, CHMP4B, PPM1G, DOCK8, NACC1, CDH1, CLIC1, LRWD1, BROX, PDRG1, CTSD, CNOT12,
EXOC7, SMARCC1, PSMC6, LMNB1, IPO4, RPL7, POLR1C, CCT7, IGF2R, BRD8, KPNA2, MRPS16, ALDOA, RNF32-DT, USP9X, SMAP2, PRKCA, TOP1, PHGDH, CLIC2, CLNS1A, PCNA, SNRPA, PFKL, UBA5,
CKAP5, ANXA11, MCM7, PDCD10, RPL10A, PRPS2, UBR4, RPS4X, LSM3, TOP2A, PSME3IP1, RPS16, PDHB, PNN, PRMT1, UCK2, CPSF6, FLNA, PPP1R13B, ARPC3, FEN1, MAP2K4, AKAP11, RPS15A, RPL10,
HIP1R, C11orf58, CSTF3, NCAPD2, LIMS1, KHDRBS1, INTS8, ANAPC1, TCP1, UCHL5, NUDC, TPM3, STK11, SNRPE, AP2B1, PPP1R13L, CNOT1, UBL4A, DRG1, RANGAP1, RPS6KA4, YARS1, SRRM2, ATP5F1A, MICU1,
NUDCD3, TUBB4B, DBN1, DYNC1LI2, CCT8, LARS1, NBN, PSMA1, FLNC, VPS51, GPHN, CLTC, NIBAN2, HNRNPH2, SLIRP, RAVER1, PFN1, RPS3A, FARSB, CTSB, NDC80, MRPS28, FLOT2, RNF130, IGF2BP3,
EIF3L, HBA2, DDX19A, C1QBP, ITGA4, TPR, SRSF6, SCAF8, PHB2, MCM4, DMD, CHEK1, MAP7, NIPBL, FKBP4, UBE2L3, NCBP1, MRTO4, CAND1, TLN1, CDK9, NUCLEOLIN, SEPTIN9, TUBGCP4, UBL5,
KRT1, RPL13, HMGB1, ANAPC7, PDHA1, PRP4K, CAP1, CDC27, PRDX3, SNRPB, WDR18, ATP6V1B2, EHD1, SAR1A, ALDH1B1, ABCF3, CTSH, USP12, SNRPD1, TRA2B, EIF2S1, SDHB, KIF11, PPFIA1, PSMC1,
RNH1, RACGAP1, CARD10, AKAP8, LMO7, BTAF1, RAB5C, RPL19, TRMT2A, RPS21, PSMC3, RAP1B, CDC73, AARS1, UBAP2L, RPS5, DNM2, TPX2, PDLIM7, ATG7, MDN1, CNOT3, VCAM1, KRT2, PPP2R1A,
DNAJC7, AFDN, HLTF, RANBP1, ARGLU1, HSPA1B, GP1BB, SMARCC2, PLRG1, VIM, RPA1, PYCR2, SMARCAD1, LBR, THAP1, PRMT5, AHSA1, IPO7, SF3B2, AURKB, EIF2S3, LRRC59, MBNL1, ECPAS, LCP1,
APOBEC3C, SND1, PCBP2, PMVK, TTC9C, AP2A1, STK24, NDUFS3, NONO, POLD1, PSMB2, PPP3CB, MYLK2, SMARCB1, RPL3, EXOSC10, TAF5L, SNAPC4, GDI2, HIP1, PRPF8, UBE2M, RPL35, IMPDH2, RPL21,
COPS5, VDAC1, RCC1, SEH1L, PSMG1, SMARCD1, TTC4, MRPS21, NUP107, UBN1, ESD, LARP7, FANCI, SNAP29, CNOT10, CSNK1A1, CYCS, SSBP1, PPP1CB, ERCC1, EEF1B2, SDE2, GYS1, USP39, EXOC5,
PRRC2C, TARDBP, CDC20, PPP1R7, GFM1, RPL26, LENG9, CDCA2, DNMT1, TBC1D15, PFKP, TRA2A, HSD17B10, RPSA, SARS2, SUB1, RPS26, TRIM28, HSPG2, ATP5PO, PCMT1, ARHGEF1, RFC3, SDHA, DARS1,
WDR33, MVP, PPM1D, ITSN2, PDLIM5, CHCHD3, CBL, SREK1, AHNAK, SPTBN1, ACOT13, THRAP3, CAPN1, PSMD11, NUP188, TGM2, EPB41, RPL15, NUP93, EEF2, NRG1, ESYT2, POLR3E, ANKRD17, UBE3A,
KANSL1, HSPA12A, INTS1, FHOD1, SMC4, RPL31, USP7, AHCYL2, SEPTIN7, KRT6A, SHOC2, U2AF2, USP10, RCOR1, PHF5A, NARS1, RBMX, DSP, DDX5, EHD4, TUBGCP3, DMAP1, TFAM, GLRX3, BUB1B,
EBNA1BP2, NUP214, HEATR1, SNX12, MYL12B, RPN1, RPS9, SDCBP, STXBP3, DHX16, GNB1L, IGHG1, GCN1, DEPDC7, CNST, GSTK1, RBBP5, WRNIP1, ARF1, RPS23, PRPF31, SF3B3, DDOST, MYH9, KIF2C,
UNC45A, SLC3A2, VPS33B, MAPK3, PRDX6, MSN, PRR14L, HADHA, KRT8, NDUFS2, CCT3, CPNE1, GEMIN4, PRDX2, DAZAP1, CHORDC1, ARF6, HSPA5, YES1, COPG1, MACROH2A1, MYH10, EPB41L3, CDC5L, YWHAQ,
BCLAF1, TRAPPC3, RPL29, TRAP1, YWHAZ, GATAD2A, MED12L, STX4, OAT, AIMP2, PSMC5, DDB1, UBE2S, YWHAE, MAD1L1, RAP2B, RAD50, DTYMK, TUBB6, DDX39A, DNAJB1, CNN3, VTA1, LMNA, PAICS,
MRPS34, RFX5, ERBIN, UBR5, HNRNPL, SLC25A5, HSPD1, NUP50, HP1BP3, ELF2, BLVRB, ARF5, PPID, GSDME, MAPK1, AKR7A2, TUBA4A, GSTO1, EIF3B, PCNT, RSL1D1, SF3A2, ALYREF, KRT9, OXSR1,
UTP18, PPP1R8, MEPCE, HBZ, MYO15B, FSCN1, MRPL9, CELF2, RPA2, MTA3, FN1, NUP210, SUMO1, PSTPIP2, SRSF7, BZW2, TTLL12, EIF3K, TGFBR1, PARVA, RPL23, TUBGCP2, MIF, TAB1, RPL24,
DDX47, USP15, IST1, TK1, NPEPPS, MRPS6, DMWD, HNRNPA2B1, PSMA6, LGALS1, SNRNP70, FDFT1, MTREX, ERAL1, MRPL13, PHB1, RARS1, GAPDH, TSG101, DECR1, RPS8, HIRA, SFPQ, EIF4E, ALKBH2,
RPS7, CCAR1, PARVB, RFC2, LSM12, SSTR3, PSMD12, ZNF638, DLD, U2AF1, UBC, KRT10, DCUN1D1, COPA, DNAAF10, TIA1, PDCD6, STAB1, PABPC4, CTTN, SLX1B, TNFAIP2, KIF18A, UBE2O, NUP155,
EIF3I, YBX1, PRKDC, TUBG1, NUP205, RPL38, COMT, PAFAH1B3, HSPA9, FTSJ1, SLX4, PELP1, SPEN, RPS19, PLK1, KPNB1, RPL13A, PTPN23, COASY, BOLA2, SNRPD2, CBX3, NACA4P, NAA38, TUBB,
PRPF19, RBM4, MRPL43, TRIP13, KRT16, SART1, GFM2, MEMO1, EIF2B4, XRN2, SF3A3, EIF5B, BRD7, EIF4A2, EIF4H, KARS1, WDR20, H2BC12L, RPL22, GOLGA7, NDUFA5, EPN1, SAR1B, SEC23A, VASP,
SUGT1, LATS1, TOMM34, SRSF9, RUVBL2, DCXR, SIN3A, PPP1CC, RPAP3, AFG2A, MRE11, ACTN4, HBE1, MRPS23, UMPS, MAPRE1, DHX30, EPS15L1, ILF2, MRPL15, CPSF7, GAR1, HNRNPF, POLR2E, SEC22B,
PAK4, ACLY, CUL1, SRRM1, RPL27A, RAB10, CAPNS1, RBM7, RPL18A, PPT1, COPG2, VCL, TUFM, ARHGEF7, HCFC1, CSNK1A1L, RPS13, WDR48, GTF3C2, EWSR1, MED4, CWC15, ARL2, YLPM1, HBG2,
MED16, HNRNPDL, NHERF2, COPE, PTGES3, ARID1A, NCOR1, NHERF1, CCT4, PTBP1, HNRNPH1, YTHDF2, PA2G4, RFC4, TBC1D4, SEC61B, GTF2I, PHLPP1, NFKB2, ILF3, TRIM21, ACAT1, TAF15, EIF4G2, RALY,
NDUFA9, HDLBP, PPP1R9B, ADAMTSL4, RPS14, ACTC1, CCDC117, SRP9, VPS33A, VPS26A, VPS36, HSP90B1, LYPLA1, BCAS2, ARCN1, PEX5, STAT3, P4HA2, MCM3, BUB3, NSUN2, SMC2, HNRNPH3, IARS1, RPL8,
GPATCH4, ERLIN1, HSPE1, CTNND1, ANAPC2, POLR3D, H2AC1, G6PD, NF1, MTHFD1, HSP90AB1, EMG1, ZFYVE9, UPF2, CFL1, APRT, ADISSP, CCNB1, MTA2, PPP2R2D, EIF2D, DNAJA1, RPL7A, DCTN2, EIF3E,
PGAM5, H4C6, GTPBP1, IGF2BP1, VAMP8, CDK11A, NRDC, ILK, EFTUD2, INPPL1, IPO5, CD2AP, SRSF1, HSPA6, MYO18A, ABCE1, RPS10, PSMA5, RAB11B, HK2, TOX4, AP1B1, CDC37, SMARCA5, SYMPK,
PUM1, PGK1, ETV6, TRRAP, EIF4A1, SENP3, U2SURP, NAPA, PSMD1, MYL4, SNX3, MRPS11, TRIP6, PPP2R2C, IGF2BP2, RPL6, TJP2, TCOF1, BYSL, IKBKG, RPL11, GNAI3, RTRAF, MRPL41, NDUFV2,
AP2S1, SLC5A3, ENO1, MRPL44, PPIA, EMD, RRP1B, ACTR3, LAS1L, PICALM, SUCLG2, SRP68, FERMT3, DOCK5, CSNK2A1, CPSF2, CEP97, HOXC9, TNPO3, EXOC4, LDHA, H3-4, ETF1, PPA1, EIF3F,
ORC3, HNRNPC, CCT5, GNPAT, SNAP23, GLUD1, IPO9, PDAP1, RBM45, HMGA1, GANAB, APOE, PKN2, DIMT1, PSMC4, ANP32B, EIF5, INTS3, CLTB, ERCC6L, SARS1, YWHAG, USP24, PTBP3, SEC24C,
RBM14, RPL18, SFI1, RPL12, ACSM3, CALD1, LMTK2, PLS3, CLIC5, SEPTIN2, HAUS7, GULP1, IDI1, PFDN2, TKT, PNP, FAF1, CDK1, FLOT1, STAT5B, PLEC, SEC23B, H2AZ2, BAG6, RPL28,
RANBP2, ENAH, GMPS, PRPF4, COPB2, ECT2, ERLIN2, RBBP6, WWTR1, ACTB, CHD8, CNN2, MKI67, UTRN, ABCF1, PSME3, XRCC6, HSP90AA1, PDCD2L, MRPL58, DIAPH1, TCERG1, SSRP1, PTPN11, TAGLN2,
TALDO1, ROCK2, DNAAF11, ARAP1, ACTR1A, ALB, USO1, AP2M1, EEF1A1, ITGAV, SMARCE1, KRT31, SYNCRIP, EPRS1, MYBBP1A, SRI, DNAJC9, SEC31A, SNU13, QKI, CHD4, AASDHPPT, RPS2, TAB2, CCT6A,
TMOD3, TFRC, PFDN6, RFC5, RXRB, LPP, MPP1, ACTBL2, ATP5F1C, MATR3, FLII, IMMT, CDKN2AIP, SETX, STK3, YWHAB, SET, PELO, CLTA, GSTP1, KRT19, PRDX1, SLC6A12, CNOT6, GALK1,
NCAPH, PHLPP2, MCM6, PI4KA, TSHR, BAZ1A, SERBP1, SNRPD3, RFX1, RAD18, SHC1, ANKHD1, S100A8, CASK, PFKM, USP1, EHMT1, CSE1L, NAPG, PRPF3, HUWE1, GNB3, RPS3, TMPO, RBM3,
PCM1, PSMB5, CORO1B, MYL6, INTS6, ATAD3A, SNRNP200, PTBP2, CSNK2B, EIF3G, NAT10, SART3, PRKCB, VARS1, BAG2, HDAC1, GTF2B, ST13, RUVBL1, DDX39B, LGR4, TRMT1L, RSU1, ELAVL1, NQO1,
RACK1, PIN1, LRBA, TSNAX, CTNNA1, RBM12, CCDC85B, GRB2, ACO2, RBBP4, STIP1, EIF3A, NHP2, RAC2, FLNB, SRSF4, CLINT1, HBB, DDX41, STAG2, DDX21, CAPZA1, BZW1, ITGB1, H1-4,
ASNS, DIDO1, MARK1, SNX27, TWF1, HSPA8, RBBP7, HNRNPA0, PSMD2, EEF1D, ZC3HC1, IDH3A, GART, SMC1A, NSF, RPLP2, CDC23, EPPK1, SUPT5H, PARK7, HNRNPD, APC, PSMC2

Set: SCRIB
scribbled planar cell polarity protein. This gene encodes a protein that was identified as being similar to the Drosophila scribble protein. The mammalian protein is involved in tumor suppression pathways. As a scaffold protein involved in cell polarization processes, this protein binds to many other proteins. The encoded protein binds to papillomavirus E6 protein via its PDZ domain and the C-terminus of E6. Two alternatively spliced transcript variants that encode different protein isoforms have been found for this gene. [provided by RefSeq, Nov 2011] (NCBI Entrez Gene Database, 23513)
Link: http://www.ncbi.nlm.nih.gov/gene/23513
